Organism: Homo sapiens
Source: Harmonizome dataset Hub Proteins Protein-Protein Interactions
Set type: hub protein
Association: protein-hub protein associations from aggregated protein-protein interaction data
Measurement: association by data aggregation

Genes (112):
- ACAD9 (acyl-CoA dehydrogenase family member 9)
- AIMP1 (aminoacyl tRNA synthetase complex interacting multifunctional protein 1)
- ANAPC7 (anaphase promoting complex subunit 7)
- ANLN (anillin, actin binding protein)
- CAMK2D (calcium/calmodulin dependent protein kinase II delta)
- CDC6 (cell division cycle 6)
- CDC7 (cell division cycle 7)
- CDK8 (cyclin dependent kinase 8)
- CDT1 (chromatin licensing and DNA replication factor 1)
- CIAO2A (cytosolic iron-sulfur assembly component 2A)
- CKAP5 (cytoskeleton associated protein 5)
- CLP1 (cleavage factor polyribonucleotide kinase subunit 1)
- DARS1 (aspartyl-tRNA synthetase 1)
- DDX1 (DEAD-box helicase 1)
- DDX6 (DEAD-box helicase 6)
- DIDO1 (death inducer-obliterator 1)
- DNM1L (dynamin 1L)
- DNMBP (dynamin binding protein)
- EEF1B2 (eukaryotic translation elongation factor 1 beta 2)
- EEF1D (eukaryotic translation elongation factor 1 delta)
- EEF1G (eukaryotic translation elongation factor 1 gamma)
- EEFSEC (eukaryotic elongation factor, selenocysteine-tRNA specific)
- EFCAB7 (EF-hand calcium binding domain 7)
- EIF2S3 (eukaryotic translation initiation factor 2 subunit gamma)
- ELL2 (elongation factor for RNA polymerase II 2)
- EML1 (EMAP like 1)
- EML4 (EMAP like 4)
- EPRS1 (glutamyl-prolyl-tRNA synthetase 1)
- FARSB (phenylalanyl-tRNA synthetase subunit beta)
- FTCD (formimidoyltransferase cyclodeaminase)
- FUT6 (fucosyltransferase 6)
- G3BP2 (G3BP stress granule assembly factor 2)
- GTSE1 (G2 and S-phase expressed 1)
- HDAC1 (histone deacetylase 1)
- HMMR (hyaluronan mediated motility receptor)
- HOOK2 (hook microtubule tethering protein 2)
- HSPA1L (heat shock protein family A (Hsp70) member 1 like)
- IARS1 (isoleucyl-tRNA synthetase 1)
- KARS1 (lysyl-tRNA synthetase 1)
- KATNA1 (katanin catalytic subunit A1)
- KATNB1 (katanin regulatory subunit B1)
- KIF2C (kinesin family member 2C)
- KIF3A (kinesin family member 3A)
- KIF3B (kinesin family member 3B)
- KIF4A (kinesin family member 4A)
- KLC1 (kinesin light chain 1)
- KPNB1 (karyopherin subunit beta 1)
- LARS1 (leucyl-tRNA synthetase 1)
- MACF1 (microtubule actin crosslinking factor 1)
- MAP4 (microtubule associated protein 4)
- MAPRE1 (microtubule associated protein RP/EB family member 1)
- MARS1 (methionyl-tRNA synthetase 1)
- MINK1 (misshapen like kinase 1)
- MTUS1 (microtubule associated scaffold protein 1)
- NDC80 (NDC80 kinetochore complex component)
- NEDD1 (NEDD1 gamma-tubulin ring complex targeting factor)
- NELFA (negative elongation factor complex member A)
- NELFB (negative elongation factor complex member B)
- NIPSNAP3A (nipsnap homolog 3A)
- ORC2 (origin recognition complex subunit 2)
- ORC3 (origin recognition complex subunit 3)
- ORC4 (origin recognition complex subunit 4)
- PAFAH1B1 (platelet activating factor acetylhydrolase 1b regulatory subunit 1)
- PAK5 (p21 (RAC1) activated kinase 5)
- PLK1 (polo like kinase 1)
- POLD1 (DNA polymerase delta 1, catalytic subunit)
- POLD2 (DNA polymerase delta 2, accessory subunit)
- POLD3 (DNA polymerase delta 3, accessory subunit)
- POLDIP3 (DNA polymerase delta interacting protein 3)
- PPP1CB (protein phosphatase 1 catalytic subunit beta)
- PPP2R1B (protein phosphatase 2 scaffold subunit Abeta)
- PRRC2C (proline rich coiled-coil 2C)
- PTPA (protein phosphatase 2 phosphatase activator)
- QARS
- RAD17 (RAD17 checkpoint clamp loader component)
- RANGAP1 (Ran GTPase activating protein 1)
- RARS2 (arginyl-tRNA synthetase 2, mitochondrial)
- RECQL (RecQ like helicase)
- RFC2 (replication factor C subunit 2)
- RFC3 (replication factor C subunit 3)
- RFC4 (replication factor C subunit 4)
- RFC5 (replication factor C subunit 5)
- RNF20 (ring finger protein 20)
- RNMT (RNA guanine-7 methyltransferase)
- RPSA (ribosomal protein SA)
- SEPTIN7 (septin 7)
- SKIC3 (SKI3 subunit of superkiller complex)
- SMARCA5 (SNF2 related chromatin remodeling ATPase 5)
- SMC1A (structural maintenance of chromosomes 1A)
- SMC2 (structural maintenance of chromosomes 2)
- SMC3 (structural maintenance of chromosomes 3)
- SMC4 (structural maintenance of chromosomes 4)
- SMC6 (structural maintenance of chromosomes 6)
- SMU1 (SMU1 DNA replication regulator and spliceosomal factor)
- SPC24 (SPC24 component of NDC80 kinetochore complex)
- TACC3 (transforming acidic coiled-coil containing protein 3)
- TCERG1 (transcription elongation regulator 1)
- TRIM33 (tripartite motif containing 33)
- TRIM69 (tripartite motif containing 69)
- TSLIG3B (tRNA splicing ligase complex subunit 3B)
- TTF2 (transcription termination factor 2)
- TUBA1A (tubulin alpha 1a)
- TUBB (tubulin beta class I)
- TUBB2A (tubulin beta 2A class IIa)
- TUBB3 (tubulin beta 3 class III)
- TUBB4A (tubulin beta 4A class IVa)
- TUBG1 (tubulin gamma 1)
- UBC (ubiquitin C)
- UPF1 (UPF1 RNA helicase and ATPase)
- VARS1 (valyl-tRNA synthetase 1)
- WASL (WASP like actin nucleation promoting factor)
- WDHD1 (WD repeat and HMG-box DNA binding protein 1)

Gene set: CEP41
centrosomal protein 41kDa. This gene encodes a centrosomal and microtubule-binding protein which is predicted to have two coiled-coil domains and a rhodanese domain. In human retinal pigment epithelial cells the protein localized to centrioles and cilia. Mutations in this gene have been associated with Joubert Syndrome 15; an autosomal recessive ciliopathy and neurological disorder. Alternative splicing results in multiple transcript variants. [provided by RefSeq, Mar 2012] (NCBI Entrez Gene Database, 95681)
Link: http://www.ncbi.nlm.nih.gov/gene/95681
